Cell type: Blood cells, Placentas
Species: Mus musculus
Database: singleCellBase
Papers: Single nuclei RNA-seq of Mouse placental labyrinth development
Tissue: Placentas

Markers, PMID 33141023 (2):
- Hba-x (hemoglobin X, alpha-like embryonic chain in Hba complex)
- Hbb-y (hemoglobin Y, beta-like embryonic chain)
